GeneSigDB Published Gene Signatures
Organism: Homo sapiens
Source: Harmonizome
Gene signatures reported in the literature that were derived from analysis of transcriptomic or proteomic data

## 11741749-Table4
Genes: CHRNA2, OXR1, TAB2, TUSC3

## 12890387-Table1
Genes: CCNB1, HNRNPC, HSP90AA1, PSMC2, PSMD1, SKP1

## 12606954-table1c
Genes: CCNB2, KLK2, KLK3, TMPRSS2, UGT2B15

## 20679228-TableS1
Genes: CD40, CD80, FLT3, HLA-DQB1, ITGAX, STAT3

## 11237719-Table1a
Genes: CSK, EPAS1, NNT, PGD, PTPN12, SRP19

## 11156382-Table4
Genes: BIN1, GAB1, GUK1, KRT8, CRIPTO, TYRO3

## 19047114-Table4
Genes: CCNE1, MCM5

## 19744330-GGIRTPCR
Genes: CDC20, CDK1, KPNA2, MYBL2

## 15876354-Table4
Genes: MRNIP, GRTP1, NUDT6, RFX7, RHOT1, UBE2V1

## 15679045-Table1
Genes: ENC1, PER1, PLPP3, SGK1, STAC, UGT1A10

## 15284076-Table3
Genes: ATP2B1, CLDN5, RB1CC1, RO60

## 11834723-Table1b
Genes: FGA, GRB14, PEG10, SERPINA3, UCHL1

## 15744745-Table1a
Genes: INHBA

## 15954879-Table6
Genes: CASP10, CGB5, CRH, ELANE

## 19047114-Table3
Genes: CYP2S1, CYP4F12, MGST2, NQO1, NR1I2, TNF

## 15486989-table5
Genes: HMOX1, HSPA4, MET, NFKB1, NQO1

## 19101988-Table2b
Genes: GNAI1, NOL4, RPL38

## 19920108-Table1
Genes: ADGRL1, ANKRD49, EGLN2, RABAC1

## 16701898-Table2
Genes: FN1, LOX, TAP2, TMSB4XP6, ZFP36L1

## 15860665-Table2
Genes: AHI1, ETS1, GBP6, HSPA1B, PRKG1, SLCO2B1

## 17087938-Table4
Genes: BIRC5, CDH1, GPC3, LYVE1, TERT

## 20042535-TableS2c
Genes: ANGPTL1, C2CD4B, LAMB3, MFAP5, PROK1

## 17470200-Table2
Genes: BIRC3, CSF2, CXCL1, CXCL8, ITGB1

## 20068076-Table3
Genes: MIR103A1, MIR107, MIR181A1, MIR191, MIRLET7B

## 15834136-Table7
Genes: IGF2BP1, IGF2BP3, IGF2R

## 17390049-Table2
Genes: BRI3, CHD2, ELK4, RPS5, ZFC3H1, ZNF148

## 15812645-Table2a
Genes: CSF3R, CXCL2, IL1B, LIFR, PLA2R1

## 20179162-Table2c
Genes: BCL2, BID, MCL1, PMAIP1

## 16380157-Table2a
Genes: CDC42EP2, RIPOR1, PIAS4, PLEKHA4, RHOD

## 12970791-Table2b
Genes: DAD1, ERG, FBXW7, HOXA9, MEIS1

